Organism: Homo sapiens
Source: Enrichr library lncHUB lncRNA Co-Expression
Set type: genes whose expression correlates most with the named gene across public RNA-seq samples
Resource: https://amp.pharm.mssm.edu/lnchub/

Genes (100):
PROC, SLCO1B1, CYP4A11, GCKR, AKR1D1, ADRA1A, UPB1, PON1, HAAO, C8B, SLC22A1, ITIH4, HAO1, GBP7, DHODH, CIDEB, SPRYD4, APOF, SPP2, SLC25A47, KLKB1, LPA, RGPD1, SLC10A1, ASPDH,
F2, COLEC10, SLC27A5, ADH4, ADAMTS13, CYP2B6, CYP4A22, KDM8, HGFAC, HAMP, CYP2C19, ASPG, GLS2, IL27, SRD5A2, UROC1, ADH1A, TDO2, HSD17B13, C8A, RDH16, LEAP2, TLCD4, MST1, PLGLB1,
SERPINA4, SHBG, C6, F9, CYP4F2, NAT2, HP, C9, IGFALS, MAT1A, SERPINA10, AFM, CYP2C9, ACOT12, GDF2, SERPINA11, RGPD2, ARID3C, FTCD, CLEC4G, F11, MIP, INHBC, AMDHD1, PGLYRP2,
LRG1, GYS2, ACSM5, ANGPTL3, SLC38A4, CYP2C8, F7, HPX, OIT3, PLGLB2, SAA4, TMEM220, ANGPTL6, PROZ, SLC22A10, CYP8B1, UGT2B10, APOA5, AGXT, F12, PON3, TTC36, SARDH, LCAT, TFR2

Gene list: LINC02153
